Organism: Rattus norvegicus
Source: Gene Ontology annotations
Aspect: biological process
Evidence codes: IBA biological aspect of ancestor; ISO sequence orthology

Genes annotated directly (3):
- Abcb1a (ATP binding cassette subfamily B member 1A): involved in, ISO
- Abcb1b (ATP-binding cassette, sub-family B member 1B): involved in, IBA
- Abca2 (ATP binding cassette subfamily A member 2): involved in, ISO

Shown not to apply (1):
- Abcb4 (ATP binding cassette subfamily B member 4): involved in, ISO

GO term: ceramide translocation
The movement of a ceramide molecule from one leaflet of a membrane bilayer to the opposite leaflet.
Identifier: GO:0099040
Parent terms: is a ceramide transport; is a sphingolipid translocation
